# PMC10671577__F3

Organism: Homo sapiens
Source: Harmonizome dataset PFOCR Pathway Figure Associations 2024
Set type: pathway
Association: protein-pathway associations extracted from figures in published literature
Measurement: association by literature curation

MAPK signaling pathway containing T (Pathway Figure Optical Character Recognition, )

Genes (23):
ECSIT, ELK1, GRB2, CHUK, MPI, EGFR, FAS, STMN1, CDC25B, BRAF, SRF, TOB2, PDGFRA, FGF9, TRAF2, EGF, MOS, MAX, AKT3, DAXX, PTPRR, TNF, CD14

Study: PMC10671577
Link: https://pfocr.wikipathways.org/figures/PMC10671577__F3.html
